Organism: Homo sapiens
Source: Probes & Drugs

Targets (4):
- CCNA1 (cyclin A1): biochemical pActivity 5.7
- CCNA2 (cyclin A2): biochemical pActivity 5.7
- CDK2 (cyclin dependent kinase 2): biochemical pActivity 5.7
- PLK1 (polo like kinase 1): biochemical pActivity 8.02

Compound: PD082039
